# Fibrosis Of Bile Duct

Organism: Homo sapiens
Source: Harmonizome dataset DisGeNET Gene-Disease Associations
Set type: disease
Association: gene-disease associations curated from genetic association studies
Measurement: genetic association by data aggregation from genome-wide association and other genetic association studies

Genes (13):
ABCB4 ACE2 CFTR EGFR ENTPD1 GABPA IL2 NFE2L2 PDGFB PROM1 TBK1 TLR4 TRPS1

Link: https://www.disgenet.org/browser/0/1/0/C0520571
